Organism: Homo sapiens
Source: Enrichr library Virus-Host PPI P-HIPSTer 2020
Set type: human proteins that interact, or are predicted to interact, with a virus or viral protein
Resource: http://phipster.org/

Genes (40):
SUMO2, BRCA1, ZNF182, FIZ1, PCBP2, FN1, SQSTM1, SP1, TRIB3, PRRC2C, EZR, GSTP1, ESR1, CD8A, ATM, VCAM1, SUMO1, UBC, RAD23B, PFAS, ARHGEF4, EGFR, UBD, CDK2, YY1,
ITGA4, TP53, STAT3, ELAVL1, GRB2, CSNK2A1, STAT1, TARS1, MSN, HNRNPK, TRIM28, GSK3B, SRC, TXN, VARS1

Set: Human papillomavirus type 41 hypothetical protein (gene: ORF E7)
